Organism: Homo sapiens
Source: Harmonizome dataset GO Molecular Function Annotations
Set type: molecular function
Association: gene-molecular function associations from curated gene annotations
Measurement: association by literature curation

Genes (9):
- ATP2B3 (ATPase plasma membrane Ca2+ transporting 3)
- ATP2A2 (ATPase sarcoplasmic/endoplasmic reticulum Ca2+ transporting 2)
- ATP2C1 (ATPase secretory pathway Ca2+ transporting 1)
- ATP2A3 (ATPase sarcoplasmic/endoplasmic reticulum Ca2+ transporting 3)
- ATP2A1 (ATPase sarcoplasmic/endoplasmic reticulum Ca2+ transporting 1)
- ATP2B1 (ATPase plasma membrane Ca2+ transporting 1)
- ATP2B2 (ATPase plasma membrane Ca2+ transporting 2)
- ATP2C2 (ATPase secretory pathway Ca2+ transporting 2)
- ATP2B4 (ATPase plasma membrane Ca2+ transporting 4)

Gene set: calcium-transporting atpase activity
Catalysis of the transfer of a solute or solutes from one side of a membrane to the other according to the reaction: ATP + H2O + Ca2+(cis) = ADP + phosphate + Ca2+(trans). (Gene Ontology, GO_0005388)
Link: http://amigo.geneontology.org/amigo/term/GO:0005388
